Gene set: arachidonate binding
Species: Homo sapiens
Database: Harmonizome dataset GO Molecular Function Annotations 2025
Link: http://amigo.geneontology.org/amigo/term/GO:0050544
Set type: molecular function
Association: gene-molecular function associations from curated gene annotations
Measurement: association by literature curation

Genes (7):
- STX3 (syntaxin 3)
- S100A8 (S100 calcium binding protein A8)
- PPARG (peroxisome proliferator activated receptor gamma)
- ALOX5AP (arachidonate 5-lipoxygenase activating protein)
- TMEM175 (transmembrane protein 175)
- S100A9 (S100 calcium binding protein A9)
- GPR31 (G protein-coupled receptor 31)
